late endosome to vacuole transport via multivesicular body sorting pathway
Canis lupus familiaris, Gene Ontology annotations

The directed movement of substances from endosomes to vacuoles by a pathway in which molecules are sorted into multivesicular bodies, which then fuse with the vacuole.

Identifier: GO:0032511
Synonyms: endosome to vacuole transport via MVB sorting pathway
Parent terms: is a endosome transport via multivesicular body sorting pathway; is a late endosome to vacuole transport
Child terms with annotated genes: protein transport to vacuole involved in ubiquitin-dependent protein catabolic process via the multivesicular body sorting pathway (6)
Aspect: biological process
Evidence codes: IBA biological aspect of ancestor; IEA electronic annotation

Genes annotated directly (4):
- A0A8I3S365: involved in, IEA
- LEPROT (leptin receptor overlapping transcript): involved in, IEA
- LEPROTL1 (leptin receptor overlapping transcript like 1): involved in, IEA
- VTA1 (vesicle trafficking 1): involved in, IEA; IBA

Genes annotated directly: involved in, IBA; IEA (5):
CHMP4A, CHMP4B, CHMP4C, CHMP5, CHMP7

Further genes annotated to more specific terms (6):
PTPN23, SNF8, STAM, VPS25, VPS28, VPS36
